RPL14
Homo sapiens, miEAA, NPInter mature

microRNAs (33):
hsa-miR-520c-3p, hsa-miR-520d-5p, hsa-miR-100-5p, hsa-miR-302a-3p, hsa-miR-497-3p, hsa-miR-520b-3p, hsa-miR-520e-3p, hsa-miR-186-3p, hsa-miR-520a-5p, hsa-miR-302b-3p, hsa-miR-424-3p, hsa-miR-195-3p, hsa-miR-302e, hsa-miR-381-3p, hsa-miR-373-3p, hsa-miR-20b-3p, hsa-miR-106a-3p, hsa-miR-15a-3p, hsa-miR-18b-5p, hsa-miR-372-3p, hsa-miR-302d-3p, hsa-miR-519d-3p, hsa-miR-16-1-3p, hsa-miR-93-3p, hsa-miR-18a-3p,
hsa-miR-129-2-3p, hsa-miR-22-3p, hsa-miR-769-3p, hsa-miR-106b-3p, hsa-miR-526b-3p, hsa-miR-15b-3p, hsa-miR-520f-3p, hsa-miR-6838-5p
